Organism: Homo sapiens
Source: miEAA, miRTarBase mature

microRNAs (41):
hsa-miR-30c-5p hsa-miR-6165 hsa-miR-548c-3p hsa-miR-758-5p hsa-miR-26b-5p hsa-miR-6082 hsa-miR-196a-5p hsa-miR-6510-5p hsa-miR-1264 hsa-miR-30a-5p hsa-miR-378a-3p hsa-miR-4690-5p hsa-miR-6073 hsa-miR-196b-5p hsa-miR-30b-5p hsa-miR-6864-3p hsa-miR-26a-5p hsa-miR-3664-5p hsa-miR-6774-3p hsa-miR-584-5p hsa-miR-873-3p hsa-miR-486-5p hsa-miR-218-2-3p hsa-miR-4522 hsa-miR-1251-5p
hsa-miR-8063 hsa-miR-484 hsa-miR-93-5p hsa-miR-299-5p hsa-miR-630 hsa-miR-4282 hsa-miR-4742-3p hsa-miR-522-3p hsa-miR-4698 hsa-miR-30d-5p hsa-miR-3606-5p hsa-miR-224-3p hsa-miR-142-3p hsa-miR-30e-5p hsa-miR-149-5p hsa-miR-3672

microRNA set: DCTN4
